# PMC10087374-IJLH-45-53-s010.xlsx-Table S3 down-Gene

Organism: Homo sapiens
Source: Enrichr library Rummagene signatures
Set type: gene sets mined from supplementary tables of open-access papers
Resource: https://rummagene.com/

Labelled down (1004):
A4GALT ABCB1 ABCB5 ABCB6 ABCG2 ABCG4 ABHD17C ACHE ACR ACSL6 ACTL7B ADAD2 ADAM30 ADAM32 ADAMTS12 ADAMTSL1 ADGRF1 ADIPOQ ADRA2A ADRA2C AHSP AIRE AK7 AKAP12 ALAS2
ALOXE3 ALPG ALPI ALPP AMOTL2 AMPD1 AMPH ANK1 ANK3 ANKRD45 ANKRD65 ANO1 ANO4 APBA2 APBB1 APC2 APOB APOD AQP1 AQP2 AQP6 AQP8 ARFGEF3 ARHGAP28 ARHGEF12
ARHGEF25 ARHGEF37 ARNT2 ARSI ART3 ART4 ARX ASAH2 ASIC4 ASMT ASPG ATP1B2 ATP2C2 ATP6V0A4 ATP8A2 AXIN2 B3GAT1 B3GNT6 BAAT BACH2 BCAM BCL2L1 BCL6B BEND2 BEND7
BEX1 BEX2 BHLHE23 BICC1 BMP3 BMP6 BPGM BRSK2 BTC BTN1A1 C1QTNF5 C2CD4C CA1 CA2 CA3 CA4 CACNA1E CACNA1I CACNA2D2 CACNB2 CACNG3 CADPS CADPS2 CALB2 CALD1
CALHM5 CAMK2A CAMK2N1 CAMK2N2 CAMK4 CATSPERB CATSPERD CBARP CBS CCDC89 CCL2 CCL20 CCNJL CCR4 CCR7 CD164L2 CD209 CD226 CD247 CD248 CD274 CD28 CD3E CD5 CD5L
CD6 CD8A CDC42BPA CDC50B CDH1 CDH11 CDH17 CDH19 CDH2 CDH6 CDHR1 CDHR3 CDK5R1 CDKL2 CELA2A CELA2B CELF3 CEMIP CER1 CFAP65 CFAP74 CHAC1 CHDH CHRDL2 CHRNA6
CKB CLDN1 CLDN11 CLDN16 CLDN3 CLDN6 CLEC2L CLIC5 CLIC6 CLVS2 CMA1 CNDP1 CNGA1 CNN1 CNR1 CNTNAP4 CNTNAP5 COL12A1 COL14A1 COL15A1 COL1A1 COL1A2 COL20A1 COL2A1 COL3A1
COL4A6 COL6A2 COL6A3 COL6A5 COL6A6 COL8A1 CPB1 CPEB1 CPLX3 CPS1 CPZ CR1 CR1L CRISP2 CRISP3 CRMP1 CSF2 CSF3 CSMD2 CSMD3 CSPG5 CSRNP3 CTAGE1 CTAGE15 CTAGE4
CTAGE6 CTAGE8 CTAGE9 CTCFL CTLA4 CTNNA3 CTNND2 CTRC CTTN CTTNBP2 CXCL1 CXCL11 CXCL12 CXCL2 CXCL3 CXCL5 CXCL6 CXCL9 CXXC4 CYP1A1 CYP26A1 CYP26B1 CYP2J2 CYP3A5 CYP4F22
DAAM2 DAZ1 DAZ2 DAZ3 DAZ4 DAZL DCAF12 DCDC2 DCLK3 DEFA5 DHDH DHH DHRS2 DIO2 DKK3 DLG3 DLK1 DLL3 DLX1 DLX2 DLX3 DMRTA2 DMTN DNAH2 DNAH5
DNAH8 DNAJC6 DOCK6 DOCK9 DOK5 DOK6 DPF3 DPYS DSC1 DSC3 DSEL DTX1 DUSP15 DUSP26 DUSP4 DUSP8 ECEL1 ECRG4 EDAR EEIG1 EFNA2 EFS ELAVL3 ELAVL4 ELOVL2
ELOVL7 ENKUR ENPP1 ENPP5 ENTREP2 EOMES EPB41 EPB41L4B EPB42 EPCAM EPHA10 EPHA3 EPHA4 EPHA8 EPOR EPSTI1 ERAS ERBB3 ERFE ERICH4 ESPN ESRRG EVC EVC2 EXPH5
EYA4 F2 F7 FAM181B FAM186B FAM229A FAP FASLG FAXDC2 FBLN5 FBLN7 FCGR3A FCGR3B FECH FERMT2 FEV FGD5 FGF13 FGF5 FGF9 FHDC1 FHL2 FIBCD1 FIGN FJX1
FLRT3 FMO3 FMOD FNDC4 FNDC7 FOLR1 FOXA1 FOXB1 FOXD1 FOXD3 FOXF2 FOXI1 FOXL1 FOXQ1 FRAS1 FREM3 FRMPD3 FRZB FSTL5 FUT1 FXYD3 FZD5 GABRA2 GABRE GABRG1
GAD1 GALNT5 GARIN1B GARIN5B GATA5 GATA6 GCKR GCM1 GDA GDF15 GDF3 GDF7 GFPT2 GFY GJC1 GJD4 GLI3 GLIS2 GLIS3 GMPR GNAT1 GP5 GPR15 GPR158 GPR68
GPRC5B GPX8 GREB1 GREM1 GRID2 GRIK3 GRIK4 GRM3 GUCA1A GUCA1ANB-GUCA1A GUCY1A2 GYPA GYPB GYPE GZMK HAP1 HAPLN1 HAPLN3 HAS1 HAS2 HBA1 HBA2 HBB HBD HBE1
HBG1 HBG2 HBQ1 HBZ HEMGN HEPACAM2 HEPH HES5 HES7 HEY2 HIF3A HMBS HMCN1 HNF4A HOOK1 HORMAD2 HOXC10 HOXC4 HOXC6 HOXD10 HOXD9 HPCAL4 HPN HPSE2 HR
HRK HS3ST2 HSPA12A HYAL4 IBSP ICOS IFI27 IFI27L1 IFI27L2 IFIT1 IFIT1B IFIT2 IFIT3 IGF1 IGF2 IGFN1 IGLON5 IL11 IL13RA2 IL1A IL23R IL2RB IL6 IL6ST INA
INHBB INSM1 INSYN2A IRX2 IRX6 ISM2 ITGB4 ITGBL1 ITIH5 ITK ITLN1 ITLN2 IZUMO1 JMY KALRN KCNA2 KCNE4 KCNIP3 KCNJ10 KCNJ12 KCNJ16 KCNJ18 KCNJ3 KCNJ4 KCNJ6
KCNK9 KCNN1 KCNQ2 KCNT2 KEL KIAA1671 KIF19 KIF21A KIF26A KIRREL1 KLC3 KLF1 KLF15 KLHDC8A KLHL4 KREMEN1 KREMEN2 KRT1 KRT13 KRT16 KRT17 KRT79 KSR2 LAMB1 LAMC3
LAMP3 LDB3 LEFTY2 LEP LGR4 LGR5 LHX3 LHX6 LIFR LINGO1 LINGO2 LIPH LMAN1L LMOD1 LONRF2 LOXL1 LRAT LRCOL1 LRFN2 LRRC15 LRRC2 LRRC73 LRRC8E LRRC9 LRRN4CL
LRTM2 LSMEM1 LURAP1L LY6G6C LY6G6D LY6G6F LY6H MAB21L1 MAB21L4 MACROD2 MAGEA1 MAGEA10 MAGEA11 MAGEA12 MAGEA2 MAGEA2B MAGEA3 MAGEA4 MAGEA6 MAGEA8 MAGEA9 MAGEA9B MAGEE1 MAMLD1 MAPK4
MARK1 MAT1A MATN1 MBOAT2 MCAM MCF2L MEGF10 MEGF11 MET METTL24 MFAP2 MFRP MGAT5B MIA2 MID1 MISP MIXL1 MMP1 MMP13 MMP16 MNX1 MOBP MOV10L1 MRAP2 MRGPRE
MRO MSX1 MT1X MT2A MUC13 MYH14 MYH6 MYL4 MYO3A MYO3B MYT1 NALF2 NAP1L2 NAP1L3 NCAN NCKAP1 NCMAP NECTIN3 NELL2 NEURL3 NEXMIF NFIB NKAIN4 NKX6-3 NLRP6
NOS1AP NOSTRIN NOVA1 NPNT NPR1 NPTX1 NPY NPY1R NR0B1 NR2F1 NR5A1 NRN1 NRXN1 NSG2 NT5C1A NTM NTN4 NTNG1 NUAK1 NUTM1 NYAP1 OASL OCA2 OLFM2 OLFM3
OLFM4 ONECUT3 OPTN OR13A1 OR2W3 OR51E1 OR52N4 OR56B1 OR5AU1 OSBP2 OSBPL6 PABPC4L PADI3 PALM PAQR9 PARVA PAX2 PBX1 PBX4 PCDH1 PCDH10 PCDH17 PCDH18 PCDH19 PCDH9
PCDHA9 PCDHB10 PCDHB11 PCDHB12 PCDHB14 PCDHB2 PCDHB3 PCDHB4 PCDHB5 PCDHB9 PCK1 PCSK1N PCSK6 PCSK9 PDE10A PDE1A PDE1C PDE4C PDE5A PDIA2 PDZD4 PDZK1IP1 PEAR1 PEX5L PFN2
PGF PGPEP1L PHF24 PHLDB2 PHOSPHO1 PI15 PKDCC PKHD1L1 PKLR PKNOX2 PLA2G4F PLAT PLCE1 PLEK2 PLEKHS1 PLOD2 PLPP2 PLSCR4 PMEPA1 PNCK PNMA2 PNMA5 PODN POPDC3 POSTN
POU1F1 POU3F1 POU4F1 POU4F3 POU6F2 PPBP PPP1R16B PPP1R1C PPP2R2B PPP4R4 PRB1 PRB2 PRB3 PRB4 PRDM14 PRH1 PRH2 PRKD1 PRKG1 PRKG2 PROZ PRR35 PRR36 PRRT2 PRRX1
PRSS16 PRSS22 PRSS23 PTCHD4 PTGER3 PTH2 PTPN21 PTPRN PURG PYGM PYGO1 RAB30 RAB3C RAB6B RAG1 RAG2 RAI2 RANBP2 RANBP3L RAP1GAP RAPGEF5 RAPSN RASAL1 RASD2 RASEF
RASGRF2 RASGRP1 RASSF6 RBBP8NL RBFOX1 RBFOX3 RBM11 RBM20 RBM38 RCAN2 RD3 RD3L REG1A REG1B RGMB RGS13 RGS22 RGS6 RGS9 RHAG RHCE RHD RHOJ RIMBP2 RIPK4
RIPOR3 RNASE13 RND3 RNF150 RNF152 RNF180 RNF182 ROBO1 RORA RPL3L RSAD2 RSPH4A RSPO3 RTL1 RTL9 RUNDC3A RUNX1T1 S1PR5 SAA1 SAA2 SACK1E SACK1F SAG SAMD3 SAMD5
SBK2 SCG3 SCGN SCN5A SCN7A SDC1 SEC14L2 SEC14L4 SEC14L5 SELENBP1 SEMA3B SEMA3F SEMA5B SEMA6B SEMA6D SEZ6L2 SFN SGCZ SH2D1B SH2D4B SH2D5 SH3BGRL2 SHANK2 SHC2 SHC3
SHE SHISA7 SHISAL1 SIAH3 SIM1 SIM2 SIX2 SIX3 SIX4 SKIL SLC10A2 SLC12A5 SLC16A9 SLC17A7 SLC18A2 SLC1A6 SLC22A14 SLC22A23 SLC25A37 SLC25A47 SLC28A1 SLC2A1 SLC2A4 SLC2A7 SLC30A10
SLC30A2 SLC38A11 SLC38A3 SLC44A4 SLC45A2 SLC4A1 SLC51B SLC6A11 SLC6A19 SLC6A20 SLC6A8 SLC6A9 SLC7A11 SLC8A2 SLCO2B1 SLCO5A1 SLFN14 SLIT2 SMOC2 SNAP25 SORBS1 SOX6 SOX8 SP7 SP8
SPDEF SPEG SPIC SPINK1 SPINK4 SPOCD1 SPOCK2 SPP1 SPRED3 SPTA1 SPTB SPX SRMS SSTR1 SSTR2 ST6GAL2 ST6GALNAC1 ST6GALNAC5 ST8SIA2 STEAP2 STPG3 STRA6 SULF1 SVEP1 SYBU
SYNE2 SYT5 TAC3 TAL1 TBX15 TBX2 TBX21 TBX4 TCAF2 TCAF2C TCAP TCF7 TEAD2 TENT5C TFPI2 TGFB2 TGFBR3 TGFBR3L THEM5 THY1 TIGIT TJP1 TLCD4 TLL2 TMC5
TMCC2 TMCO2 TMEFF2 TMEM125 TMEM132C TMEM151A TMEM158 TMEM233 TMEM26 TMEM47 TMEM98 TMOD1 TMPRSS11F TMPRSS4 TNC TNFSF11 TNIP3 TNS1 TNXA TNXB TPH2 TPO TPSG1 TREH TRH
TRHDE TRIM10 TRIM15 TRIM58 TRIM67 TRPC4 TRPV3 TSHZ2 TSPAN11 TSPAN15 TSPAN5 TSPAN6 TSPO2 TTLL8 TUBB1 TUBB3 TUBB4A TUSC3 TWIST1 UBD UBE2QL1 UNC13C UNC45B UNC5B UNCX
VCAM1 VGF VGLL3 VIPR2 VSIG1 VWA2 VWA5B1 VWA5B2 WASF3 WDR72 WIPF3 WNK3 WNT7A WNT9A WTIP XK YPEL4 ZCCHC12 ZCCHC18 ZDBF2 ZFHX4 ZFPM2 ZFR2 ZNF121 ZNF365
ZNF423 ZNF462 ZNF483 ZSCAN4

Study: PMC10087374
